# EMX2 (empty spiracles homeobox 2)

Organism: Homo sapiens
Source: ChEA3 tissue library, pancreas
Content: genes co-expressed with the factor in samples of this tissue

Co-expressed genes (300):
GPR85, CTD-2062F14.2, RPS3AP46, PPM1N, VN1R8P, RP5-928E24.4, RP11-480O10.2, RP11-159K7.1, HMGN1P14, GBP1P1, PPP1R12BP1, UBE2HP1, CDY7P, RP5-964H19.2, RPL7AP69, SEC63P2, RP11-638L3.4, RP11-266E8.2, PRAMEF17, MTHFD2P1, RP6-159A1.2, GNAQP1, SLC25A48, CTD-2299E8.1, RP11-329N22.2,
GCM1, PSMC1P3, MTATP8P2, AK6P2, RP11-534I8.1, BRD7P1, OR7E55P, CELF5, RP3-455H14.1, RP11-307L3.2, RPS5P7, RP11-382J24.2, AC025263.3, AC004386.4, ZNF736P11Y, RP11-43P5.1, LARP1BP1, RP11-93O17.2, DNAJB5P1, ZNF66, FARSBP1, KRTAP5-4, AC091493.1, FGF8, AC008686.1,
EFR3B, RP13-383K5.4, CTD-3233P19.8, RP11-1217F2.22, RPGRIP1, CYCSP35, RP11-703I16.3, RP11-350G24.2, RPL22P18, SCUBE1, SLC35G3, RP11-420K14.1, MSX1, RP11-66N5.2, MYOG, RP11-113I24.1, CTAGE12P, OR8B5P, HTATSF1P1, CDC42SE1, OR7E148P, MTND4P13, RP11-548N1.1, RP11-104C4.6, RP11-531F16.3,
OR2H2, TSPY5P, RP11-472B18.1, IMPDH1P6, OR7E21P, RPS2P45, ZNF72BP, LMO3, AC090453.1, OTUD4P1, CD3G, SDAD1P2, VEZF1P1, CRB1, RP11-628J14.1, MARK2P8, CDKL1, DASS-23B5.1, UBTFL9, NDUFB4P2, RP4-775C13.1, UBE2NL, OR7E35P, IFNL3P1, ADRB1,
RPS20P35, MTND1P14, ZNF284, ERHP1, SULT1A1, PDGFA, RP11-364M6.1, RP11-309P22.1, RPL23AP19, LYPD4, RHD, TPT1P12, GRM3, ABC7-42418200C9.1, RP1-292B18.1, RP11-532L16.1, SYCP3, MTND2P40, TBR1, KLLN, NIFKP4, SDHCP4, ZNF92P2, MTND5P21, CMB9-14B22.1,
RP11-342F17.2, PPP1R2B, HNRNPA1P47, RP11-883G10.1, WIF1, RP3-341D10.1, FAM110D, RP11-503N18.5, CCNDBP1, FUCA1P1, SHLD2P2, AC073264.10, KXD1, AC010733.5, RPL6P21, TPT1P11, UBTFL11, PCNX2, MYADML, NPM1P14, ALG14, CIBAR1P1, CTD-2538A21.1, PPIL6, RPS3AP5,
KB-1980E6.2, CT55, TTC39C, FAM76A, RNASEH2B, BCDIN3D, TUBB4BP7, DLX6, NT5C3AP1, RP11-494M8.1, RP11-347H15.2, DCUN1D3, ZNF688, ZNF723, YWHAQP7, RP11-451G4.2, RP11-354K4.1, EYA1, NPM1P11, RP11-21G15.1, AC004938.5, AC017078.1, RPL7P36, RP5-994D16.11, AC073055.2,
TMEM239, SERBP1P1, RP11-473P24.2, TEX56P, HMGB3P5, USF1, GDPGP1, SVIL2P, ARIH1, PGBD4, OPRK1, GTF2IRD2P1, DDX6P2, SRGAP2B, HNRNPA1P28, ERBB4, CNR2, RP4-673D20.6, AKAP17BP, AICDA, RHOXF2B, SLC13A1, MS4A10, SHCBP1L, CCNL2P1,
WNT3, MIR9-1HG, RP11-792A8.3, CD47, FGF18, INTS6, RPS6P21, ENO4, RP4-791C19.1, SPMIP2, MYO3B, RAD51AP1P1, EIF2S2P5, CSF2RA, ZNF285, MARVELD2, CACNG2, RP11-163G10.2, SALL3, RP11-474L11.5, RP11-608O8.2, SDC3, CNDP1, PMS2P5, RP11-383G6.4,
YWHAZP3, ZNF849P, RP11-349N19.2, BAG4, ZNF733P, RPL4P1, KLHL34, OFD1P17, SCRG1, RP1-34L19.1, NAP1L1P2, RP11-256K7.1, AC015688.3, ZNF519P3, ST13P3, CFAP53, GSTA9P, HNRNPA1P23, SLC60A2P1, PSG2, HSP90AB3P, PGK1P2, RP11-466F5.9, SERAC1, IL5RA,
TUBBP2, RPL7AP64, RP11-129B9.1, GAN, RP11-613H2.2, AC013470.6, RPL7AP31, STAR, EEF1GP3, ELAVL3, RPL23AP48, LILRA5, ADNP, HS3ST3B1, RP11-112N23.1, CSRP3, RP11-359H18.2, MS4A2, PPIAL4G, BROX, RP11-694O4.1, TNIP3, NDUFAF4P2, RP11-123C21.2, SPATA6,
ZNF680P1, RP11-462L8.2, AC108039.1, RP11-179A10.2, RP11-114M5.1, BNIP3P8, USP44, RP11-516A11.1, MTND5P29, ZNF736P1Y, SENP2, FMR1, RP11-39C10.1, NKX3-1, RP11-362F19.2, KIAA1210, TPM4P1, IBA57, EEF1A1P31, PRSS3P1, GPATCH2, ATP8A2P2, LRRC37A, SLC26A4, NMD3P1
